CD85k-Fibronectin interaction (LILRB4-FN1 PPI)
Therapeutic Target Database, clinical trial target



Drugs by highest clinical status
Phase 1: NGM831
